SPERM MIDPIECE
Homo sapiens, Enrichr library COMPARTMENTS Curated 2025

Set type: proteins located in a subcellular compartment
Resource: https://compartments.jensenlab.org/Search

Genes (39):
- TCP11 (t-complex 11)
- SPATA33 (spermatogenesis associated 33)
- TACR3 (tachykinin receptor 3)
- ODF2 (outer dense fiber of sperm tails 2)
- GK2 (glycerol kinase 2)
- IL4I1 (interleukin 4 induced 1)
- TACR2 (tachykinin receptor 2)
- GARIN2 (golgi associated RAB2 interactor family member 2)
- ATP1A4 (ATPase Na+/K+ transporting subunit alpha 4)
- VDAC2 (voltage dependent anion channel 2)
- TACR1 (tachykinin receptor 1)
- SLC26A6 (solute carrier family 26 member 6)
- AKAP4 (A-kinase anchoring protein 4)
- CFAP69 (cilia and flagella associated protein 69)
- CFAP58 (cilia and flagella associated protein 58)
- CCDC34 (coiled-coil domain containing 34)
- CFAP65 (cilia and flagella associated protein 65)
- AKAP3 (A-kinase anchoring protein 3)
- CD52 (CD52 molecule)
- SLC26A3 (solute carrier family 26 member 3)
- TBC1D21 (TBC1 domain family member 21)
- SPEF2 (sperm flagellar and cilia associated 2)
- NHERF1 (NHERF family PDZ scaffold protein 1)
- MROH2B (maestro heat like repeat family member 2B)
- TOMM20 (translocase of outer mitochondrial membrane 20)
- FSIP2 (fibrous sheath interacting protein 2)
- CCR6 (C-C motif chemokine receptor 6)
- HSPD1 (heat shock protein family D (Hsp60) member 1)
- SPATA19 (spermatogenesis associated 19)
- HYAL3 (hyaluronidase 3)
- LYZL6 (lysozyme like 6)
- DEFB1 (defensin beta 1)
- NME8 (NME/NM23 family member 8)
- ADGB (androglobin)
- PCDH11Y (protocadherin 11 Y-linked)
- ATG16L1 (autophagy related 16 like 1)
- PRKCA (protein kinase C alpha)
- RAP1A (RAP1A, member of RAS oncogene family)
- CCDC172 (coiled-coil domain containing 172)
